# C10orf71

Organism: Homo sapiens
Source: miEAA, miRTarBase mature

microRNAs (25):
- hsa-miR-1238-5p
- hsa-miR-1827
- hsa-miR-1910-3p
- hsa-miR-216b-3p
- hsa-miR-219b-3p
- hsa-miR-2467-3p
- hsa-miR-302f
- hsa-miR-335-5p
- hsa-miR-3612
- hsa-miR-4497
- hsa-miR-4649-3p
- hsa-miR-4658
- hsa-miR-4722-5p
- hsa-miR-4758-5p
- hsa-miR-4768-3p
- hsa-miR-603
- hsa-miR-650
- hsa-miR-6511a-5p
- hsa-miR-6790-5p
- hsa-miR-6808-5p
- hsa-miR-6893-5p
- hsa-miR-7160-5p
- hsa-miR-8055
- hsa-miR-8081
- hsa-miR-940
